phosphoglucomutase activity (GO:0004614)
Homo sapiens, miEAA, GO Annotations indirect mature

microRNAs (17):
hsa-miR-375-3p, hsa-miR-548j-3p, hsa-let-7b-5p, hsa-miR-1-3p, hsa-miR-5000-5p, hsa-miR-548aj-3p, hsa-miR-5582-3p, hsa-miR-124-3p, hsa-miR-548ah-3p, hsa-miR-548ae-3p, hsa-miR-548am-3p, hsa-miR-548aq-3p, hsa-miR-30a-5p, hsa-miR-335-5p, hsa-miR-548x-3p, hsa-miR-9-3p, hsa-miR-3613-3p
